# cytoplasmic mrna processing body

Organism: Homo sapiens
Source: Harmonizome dataset GO Cellular Component Annotations 2015
Set type: cellular component

A focus in the cytoplasm where mRNAs may become inactivated by decapping or some other mechanism. mRNA processing and binding proteins are localized to these foci. (Gene Ontology, GO_0000932)

Genes (63):
- AGO1 (argonaute RISC component 1)
- AGO2 (argonaute RISC catalytic component 2)
- AGO3 (argonaute RISC catalytic component 3)
- AGO4 (argonaute RISC component 4)
- AJUBA (ajuba LIM protein)
- APOBEC3F (apolipoprotein B mRNA editing enzyme catalytic subunit 3F)
- APOBEC3G (apolipoprotein B mRNA editing enzyme catalytic subunit 3G)
- APOBEC3H (apolipoprotein B mRNA editing enzyme catalytic subunit 3H)
- BTBD1 (BTB domain containing 1)
- BTBD2 (BTB domain containing 2)
- BTBD6 (BTB domain containing 6)
- CAPRIN1 (cell cycle associated protein 1)
- CARHSP1 (calcium regulated heat stable protein 1)
- CNOT1 (CCR4-NOT transcription complex subunit 1)
- CNOT3 (CCR4-NOT transcription complex subunit 3)
- CNOT7 (CCR4-NOT transcription complex subunit 7)
- CNOT9 (CCR4-NOT transcription complex subunit 9)
- CPEB1 (cytoplasmic polyadenylation element binding protein 1)
- DCP1A (decapping mRNA 1A)
- DCP1B (decapping mRNA 1B)
- DCP2 (decapping mRNA 2)
- DDX6 (DEAD-box helicase 6)
- DIS3L2 (DIS3 like 3'-5' exoribonuclease 2)
- EDC3 (enhancer of mRNA decapping 3)
- EDC4 (enhancer of mRNA decapping 4)
- EIF4E (eukaryotic translation initiation factor 4E)
- LIMD1 (LIM domain containing 1)
- LIN28A (lin-28 RNA binding posttranscriptional regulator A)
- LSM1 (LSM1 homolog, mRNA degradation associated)
- LSM14A (LSM14A mRNA processing body assembly factor)
- LSM6 (LSM6 homolog, U6 small nuclear RNA and mRNA degradation associated)
- MEX3A (mex-3 RNA binding family member A)
- MEX3B (mex-3 RNA binding family member B)
- MOV10 (Mov10 RNA helicase)
- NANOS2 (nanos C2HC-type zinc finger 2)
- NANOS3 (nanos C2HC-type zinc finger 3)
- NOCT (nocturnin)
- PAN2 (poly(A) specific ribonuclease subunit PAN2)
- PAN3 (poly(A) specific ribonuclease subunit PAN3)
- PATL1 (PAT1 homolog 1, processing body mRNA decay factor)
- PATL2 (PAT1 homolog 2)
- PNRC2 (proline rich nuclear receptor coactivator 2)
- POLR2D (RNA polymerase II subunit D)
- POLR2G (RNA polymerase II subunit G)
- PSMA2 (proteasome 20S subunit alpha 2)
- PSMA4 (proteasome 20S subunit alpha 4)
- PSMA6 (proteasome 20S subunit alpha 6)
- PSMC2 (proteasome 26S subunit, ATPase 2)
- PSMC3 (proteasome 26S subunit, ATPase 3)
- RC3H1 (ring finger and CCCH-type domains 1)
- RC3H2 (ring finger and CCCH-type domains 2)
- SQSTM1 (sequestosome 1)
- TNRC6A (trinucleotide repeat containing adaptor 6A)
- TNRC6B (trinucleotide repeat containing adaptor 6B)
- TOP1 (DNA topoisomerase I)
- TRIM21 (tripartite motif containing 21)
- TRIM5 (tripartite motif containing 5)
- TRIM71 (tripartite motif containing 71)
- UPF1 (UPF1 RNA helicase and ATPase)
- WTIP (WT1 interacting protein)
- XRN1 (5'-3' exoribonuclease 1)
- YTHDF2 (YTH N6-methyladenosine RNA binding protein F2)
- ZC3H12D (zinc finger CCCH-type containing 12D)

Link: http://amigo.geneontology.org/amigo/term/GO:0000932
